lutropin-choriogonadotropic hormone receptor binding
Rattus norvegicus, Gene Ontology annotations

Binding to a lutropin-choriogonadotropic hormone receptor.

Identifier: GO:0031775
Parent terms: is a G protein-coupled receptor binding
Aspect: molecular function
Evidence codes: IPI physical interaction

Genes annotated directly (1):
- Atp2a2 (ATPase sarcoplasmic/endoplasmic reticulum Ca2+ transporting 2): enables, IPI with Lhcgr PMID:17588601
